Organism: Homo sapiens
Source: Enrichr library Rummagene signatures
Set type: gene sets mined from supplementary tables of open-access papers
Resource: https://rummagene.com/

Labelled up (95):
- ADAM17 (ADAM metallopeptidase domain 17)
- ADAM23 (ADAM metallopeptidase domain 23)
- ADAMTS17 (ADAM metallopeptidase with thrombospondin type 1 motif 17)
- ADAMTS18 (ADAM metallopeptidase with thrombospondin type 1 motif 18)
- ADAMTS6 (ADAM metallopeptidase with thrombospondin type 1 motif 6)
- ADAMTS7 (ADAM metallopeptidase with thrombospondin type 1 motif 7)
- AGRN (agrin)
- ANGPTL2 (angiopoietin like 2)
- ANXA2 (annexin A2)
- ANXA2P2 (annexin A2 pseudogene 2)
- BMP4 (bone morphogenetic protein 4)
- BMP5 (bone morphogenetic protein 5)
- BMP7 (bone morphogenetic protein 7)
- BMPER (BMP binding endothelial regulator)
- C1QL4 (complement C1q like 4)
- CBLN1 (cerebellin 1 precursor)
- CCN1 (cellular communication network factor 1)
- CCN2 (cellular communication network factor 2)
- COL10A1 (collagen type X alpha 1 chain)
- COL14A1 (collagen type XIV alpha 1 chain)
- COL17A1 (collagen type XVII alpha 1 chain)
- COL18A1 (collagen type XVIII alpha 1 chain)
- COL1A1 (collagen type I alpha 1 chain)
- COL26A1 (collagen type XXVI alpha 1 chain)
- COL3A1 (collagen type III alpha 1 chain)
- COL5A1 (collagen type V alpha 1 chain)
- COL9A3 (collagen type IX alpha 3 chain)
- CRELD2 (CRELD disulfide isomerase 2)
- CRHBP (corticotropin releasing hormone binding protein)
- CRISPLD1 (cysteine rich secretory protein LCCL domain containing 1)
- CRISPLD2 (cysteine rich secretory protein LCCL domain containing 2)
- CTSF (cathepsin F)
- CTSL (cathepsin L)
- CTSV (cathepsin V)
- CXCL12 (C-X-C motif chemokine ligand 12)
- CXCL14 (C-X-C motif chemokine ligand 14)
- DCN (decorin)
- EDIL3 (EGF like and discoidin domains 3)
- EGFL7 (EGF like domain multiple 7)
- ELN (elastin)
- FAM20A (FAM20A golgi associated secretory pathway pseudokinase)
- FGF9 (fibroblast growth factor 9)
- GDF6 (growth differentiation factor 6)
- GDNF (glial cell derived neurotrophic factor)
- GPC2 (glypican 2)
- GPC6 (glypican 6)
- HAPLN4 (hyaluronan and proteoglycan link protein 4)
- HHIP (hedgehog interacting protein)
- HMCN1 (hemicentin 1)
- HMCN2 (hemicentin 2)
- HTRA1 (HtrA serine peptidase 1)
- HYAL2 (hyaluronidase 2)
- IGFBP2 (insulin like growth factor binding protein 2)
- IGFBP3 (insulin like growth factor binding protein 3)
- IGFBP7 (insulin like growth factor binding protein 7)
- LAMC1 (laminin subunit gamma 1)
- LEFTY2 (left-right determination factor 2)
- LOX (lysyl oxidase)
- LOXL1 (lysyl oxidase like 1)
- LOXL2 (lysyl oxidase like 2)
- LTBP1 (latent transforming growth factor beta binding protein 1)
- MEGF9 (multiple EGF like domains 9)
- MFAP2 (microfibril associated protein 2)
- MMP10 (matrix metallopeptidase 10)
- MMP17 (matrix metallopeptidase 17)
- MMP2 (matrix metallopeptidase 2)
- MMP9 (matrix metallopeptidase 9)
- NDNF (neuron derived neurotrophic factor)
- PDGFC (platelet derived growth factor C)
- PDGFD (platelet derived growth factor D)
- PLOD1 (procollagen-lysine,2-oxoglutarate 5-dioxygenase 1)
- PLXDC2 (plexin domain containing 2)
- POSTN (periostin)
- RELN (reelin)
- RSPO1 (R-spondin 1)
- RSPO3 (R-spondin 3)
- SCUBE3 (signal peptide, CUB domain and EGF like domain containing 3)
- SDC2 (syndecan 2)
- SEMA3A (semaphorin 3A)
- SEMA3C (semaphorin 3C)
- SEMA3D (semaphorin 3D)
- SERPINH1 (serpin family H member 1)
- SPARCL1 (SPARC like 1)
- SPOCK1 (SPARC (osteonectin), cwcv and kazal like domains proteoglycan 1)
- SPOCK3 (SPARC (osteonectin), cwcv and kazal like domains proteoglycan 3)
- SULF2 (sulfatase 2)
- TGFB3 (transforming growth factor beta 3)
- THBS1 (thrombospondin 1)
- VWA3A (von Willebrand factor A domain containing 3A)
- VWC2 (von Willebrand factor C domain containing 2)
- WNT10A (Wnt family member 10A)
- WNT3 (Wnt family member 3)
- WNT4 (Wnt family member 4)
- WNT6 (Wnt family member 6)
- WNT7B (Wnt family member 7B)

Gene set: PMC10117161-hmg-2022-ce-00614 Hernandez Supp Table 1 ddac303.xlsx-Gene lists-Matrisome Up In iBMEC 94
Study: PMC10117161
